Organism: Homo sapiens
Source: TransmiR v3, ChIP-seq

Level 1: binding at a predicted promoter (1):
hsa-mir-12136

Transcription factor: THOC5 (THO complex subunit 5)
